Organism: Caenorhabditis elegans
Source: Alliance of Genome Resources disease annotations
Evidence codes: IEA electronic annotation

Associated genes (1):
- mom-5 (Protein mom-5): implicated via orthology, IEA based on FZD2 (Hsa)

Disease: omodysplasia 2
An omodysplasia that is characterized by shortened humeri, dislocated radial heads, shortened first metacarpals, craniofacial dysmorphism, and variable genitourinary anomalies and that has material basis in heterozygous mutation in the FZD2 gene on chromosome 17q21.
Identifier: DOID:0080845
Synonyms: FZD2-RELATED CONDITION; OMOD2; omodysplasia, autosomal dominant
Parent terms: is a autosomal dominant disease; is a omodysplasia; is a Facies
